respiratory electron transport chain
Candidozyma auris, Gene Ontology annotations

A process in which a series of electron carriers operate together to transfer electrons from donors such as NADH and FADH2 to any of several different terminal electron acceptors to generate a transmembrane electrochemical gradient.

Identifier: GO:0022904
Synonyms: electron transfer
Parent terms: is a electron transport chain; part of cellular respiration
Child terms with annotated genes: aerobic electron transport chain (8); ATP synthesis coupled electron transport (10)
Aspect: biological process
Evidence codes: IEA electronic annotation

Genes annotated directly (3):
- B9J08_001777: acts upstream of or within, IEA
- B9J08_001178: acts upstream of or within, IEA
- CJI97_001428: acts upstream of or within, IEA

Further genes annotated to more specific terms (10):
B9J08_000140, B9J08_001351, B9J08_001429, B9J08_001433, B9J08_002759, B9J08_003005, B9J08_003804, B9J08_004091, B9J08_004646, CJI97_001175
